# AM38-central nervous system

Organism: Homo sapiens
Source: Enrichr library Achilles fitness
Set type: genes whose shRNA knockdown changes the fitness of a cancer cell line more than in other lines
Resource: http://www.broadinstitute.org/achilles

Fitness increased (126):
NRIP3, HAAO, KRTAP10-5, VARS1, ALX4, TP53, EFHC1, MPG, OR2L13, ZNF568, CDH3, HNF4G, RPL5, CNNM4, ARHGAP15, OTUD7B, H2AC17, GUK1, ARPC1B, NEDD4, ZBTB22, NUTF2, OR2T12, RPS6KL1, NFKBIA,
LAMP1, PKN1, BCHE, SNRPD1, OGG1, PPFIA3, COX4I1, RBM22, HNRNPK, PARP10, SPR, ATP1A3, NSD3, CHRNG, RNF149, NME1, ZNF560, ADPRHL1, HCFC2, TCEA3, PFAS, UCK2, ADAR, NCLN, FBXW11,
COPZ1, ERCC6, MVD, ST6GALNAC6, RALBP1, TRPM3, ATP1A1, KRT12, KRTAP23-1, BPTF, HRK, ERBB3, DIDO1, ARCN1, KIR2DS4, MCM2, GH1, TRIM53AP, ELOB, RAP1GDS1, EGFL7, YWHAB, RABEP1, CYP27C1, RNF19B,
SLC30A7, PNP, MYO18A, RANBP1, SRSF3, NIN, PCDHGC3, RNASEH2A, SNRPA1, PAX8, HTT, ANOS1, HMGB1, GBX2, PSMC3, TRIM49D2, ABCB7, VSX2, H3-5, CSNK2B, RUVBL1, EEF2, MTREX, AFG3L1P, EGR2,
DNASE1L2, KRT28, SUZ12, EIF5A, EIF2S2, LRFN1, WWOX, EIF3F, HLA-DRB5, ZNF460, OLIG3, BST2, DLG4, PKN3, EIF2B2, CAPZB, TRIM48, ZNF48, RGL4, FCRLA, ZKSCAN1, PRPF8, BACH1, CELA2B, PDE7B,
CCNK

Fitness decreased (67):
- CHRNB2 (cholinergic receptor nicotinic beta 2 subunit)
- STK32A (serine/threonine kinase 32A)
- OPN5 (opsin 5)
- POLE2 (DNA polymerase epsilon 2, accessory subunit)
- MAPT (microtubule associated protein tau)
- PAX9 (paired box 9)
- CD34 (CD34 molecule)
- MAPKBP1 (mitogen-activated protein kinase binding protein 1)
- CACNB4 (calcium voltage-gated channel auxiliary subunit beta 4)
- OSR1 (odd-skipped related transcription factor 1)
- LYRM2 (LYR motif containing 2)
- PAPPA (pappalysin 1)
- CASP8AP2 (caspase 8 associated protein 2)
- API5 (apoptosis inhibitor 5)
- DGKH (diacylglycerol kinase eta)
- RAB31 (RAB31, member RAS oncogene family)
- ZNF792 (zinc finger protein 792)
- HAUS1 (HAUS augmin like complex subunit 1)
- EBAG9 (estrogen receptor binding site associated antigen 9)
- SLC6A10P (solute carrier family 6 member 10, pseudogene)
- MAP3K7 (mitogen-activated protein kinase kinase kinase 7)
- CYP2R1 (cytochrome P450 family 2 subfamily R member 1)
- ETV6 (ETS variant transcription factor 6)
- ENAM (enamelin)
- NUAK1 (NUAK family kinase 1)
- RWDD2A (RWD domain containing 2A)
- FAF1 (Fas associated factor 1)
- GPR174 (G protein-coupled receptor 174)
- RGS9 (regulator of G protein signaling 9)
- BCL2L1 (BCL2 like 1)
- NDUFS1 (NADH:ubiquinone oxidoreductase core subunit S1)
- WFDC11 (WAP four-disulfide core domain 11)
- ROCK1 (Rho associated coiled-coil containing protein kinase 1)
- ELAVL2 (ELAV like RNA binding protein 2)
- CBLB (Cbl proto-oncogene B)
- SLC4A5 (solute carrier family 4 member 5)
- CD274 (CD274 molecule)
- THBS3 (thrombospondin 3)
- ATF6 (activating transcription factor 6)
- CNOT7 (CCR4-NOT transcription complex subunit 7)
- ZBTB26 (zinc finger and BTB domain containing 26)
- BCR (BCR activator of RhoGEF and GTPase)
- POLR2K (RNA polymerase II, I and III subunit K)
- NAT8 (N-acetyltransferase 8 (putative))
- CDH6 (cadherin 6)
- HNRNPLL (heterogeneous nuclear ribonucleoprotein L like)
- POP7 (POP7 ribonuclease P/MRP subunit)
- EGFL6 (EGF like domain multiple 6)
- CTR9 (CTR9 component of Paf1/RNA polymerase II complex)
- TMX3 (thioredoxin related transmembrane protein 3)
- GABRB3 (gamma-aminobutyric acid type A receptor subunit beta3)
- PLEKHG3 (pleckstrin homology and RhoGEF domain containing G3)
- INSM2 (INSM transcriptional repressor 2)
- PRKAR2A (protein kinase cAMP-dependent type II regulatory subunit alpha)
- ADAMTS1 (ADAM metallopeptidase with thrombospondin type 1 motif 1)
- TRIM7 (tripartite motif containing 7)
- FAHD1 (FAH domain containing oxaloacetate decarboxylase 1)
- SRPRA (SRP receptor subunit alpha)
- ANK3 (ankyrin 3)
- NUDT9 (nudix hydrolase 9)
- PDE6G (phosphodiesterase 6G)
- BRAF (B-Raf proto-oncogene, serine/threonine kinase)
- SCN5A (sodium voltage-gated channel alpha subunit 5)
- LOC652119
- ENTPD2 (ectonucleoside triphosphate diphosphohydrolase 2)
- SPOCK3 (SPARC (osteonectin), cwcv and kazal like domains proteoglycan 3)
- PARP8 (poly(ADP-ribose) polymerase family member 8)
